Organism: Homo sapiens
Source: DrugCentral

Targets (12):
- IDE (insulin degrading enzyme): pIC50 4.96; enzyme
- HTR1D (5-hydroxytryptamine receptor 1D): pKi 5.119; gpcr
- DRD3 (dopamine receptor D3): pKi 6.102; gpcr
- SARM1 (sterile alpha and TIR motif containing 1): pIC50 5.5; unclassified
- ATP4B (ATPase H+/K+ transporting subunit beta): inhibitor; mechanism of action; transporter
- ATP4A (ATPase H+/K+ transporting subunit alpha): inhibitor; mechanism of action; transporter
- ATP1A1 (ATPase Na+/K+ transporting subunit alpha 1): transporter
- ADRA2B (adrenoceptor alpha 2B): pKi 6.101; gpcr
- FASN (fatty acid synthase): pKi 5.23; enzyme
- DDAH1 (dimethylarginine dimethylaminohydrolase 1): pIC50 4.28; enzyme
- ADORA3 (adenosine A3 receptor): pKi 5.74; gpcr
- ENGASE (endo-beta-N-acetylglucosaminidase): pIC50 5.35; enzyme

Compound: rabeprazole
